Disease: Acute-On-Chronic Liver Failure
Species: Rattus norvegicus
Database: Rat Genome Database disease ontology annotations
Description: Sudden liver failure in the presence of underlying compensated chronic LIVER DISEASE (e.g., LIVER CIRRHOSIS; HEPATITIS; and liver injury and failure) due to a precipitating acute hepatic insult.
Identifier: DOID:9000238
Synonyms: Acute On Chronic Liver Failure (ACLF); Acute-On-Chronic Liver Failures; Acute-On-Chronic Liver Failures (ACLF)
Parent terms: is a Acute Liver Failure
Evidence codes: IEP expression pattern; IMP mutant phenotype; ISO sequence orthology

Genes annotated directly (18):
- Ccl2 (C-C motif chemokine ligand 2): ISO PMID:19247846
- Ccl20 (C-C motif chemokine ligand 20): ISO PMID:19247846
- Cd163 (CD163 molecule): exacerbates, ISO PMID:23687420
- Cxcl10 (C-X-C motif chemokine ligand 10): susceptibility, ISO PMID:29105936
- Eif2ak3 (eukaryotic translation initiation factor 2 alpha kinase 3): ISO PMID:26234401
- Ern1 (endoplasmic reticulum to nucleus signaling 1): ISO PMID:26234401
- Foxp3 (forkhead box P3): ISO PMID:21489307
- Gfer (growth factor, augmenter of liver regeneration): disease progression, ISO PMID:22246190
- Hmgb1 (high mobility group box 1): treatment, IMP PMID:23591781
- Il1rl1 (interleukin 1 receptor-like 1): disease progression, ISO PMID:28381383
- Il21 (interleukin 21): ameliorates, ISO PMID:21692955
- Il27 (interleukin 27): ISO PMID:23890319; ISO PMID:31198792
- Mir146a (microRNA 146a): susceptibility, ISO PMID:23292505
- Ppp1r15a (protein phosphatase 1, regulatory subunit 15A): ISO PMID:26234401
- Ripk3 (receptor-interacting serine-threonine kinase 3): exacerbates, ISO PMID:30996211
- Tlr3 (toll-like receptor 3): susceptibility, ISO PMID:23076446
- Tlr4 (toll-like receptor 4): treatment, IEP PMID:23591781
- Xbp1 (X-box binding protein 1): ISO PMID:26234401
